# adenosylcobinamide-GDP ribazoletransferase activity

Organism: Pseudomonas aeruginosa PAO1
Source: Gene Ontology annotations
Aspect: molecular function
Evidence codes: IBA biological aspect of ancestor; IEA electronic annotation

Catalysis of the reaction: adenosylcobinamide-GDP + alpha-ribazole = GMP + adenosylcobalamin.

Genes annotated directly (1):
- cobS: enables, IEA; IBA

Identifier: GO:0051073
Synonyms: cobalamin synthase activity
Parent terms: is a phosphotransferase activity, for other substituted phosphate groups
